microRNA set: Plek
Species: Mus musculus
Database: miEAA, miRTarBase mature

microRNAs (9):
- mmu-miR-290a-5p
- mmu-miR-3082-5p
- mmu-miR-10a-5p
- mmu-miR-706
- mmu-miR-10b-5p
- mmu-miR-1192
- mmu-miR-495-3p
- mmu-miR-292a-5p
- mmu-miR-339-5p
